Acinetobacter sp. 'SEIP 12.81': curated Gene Ontology annotations
Source: UniProt-GOA
Evidence codes: ISS sequence or structural similarity

cytoplasm (cellular component, GO:0005737)
- gyrB (DNA gyrase subunit B): located in, ISS
